Organism: Rattus norvegicus
Source: Gene Ontology annotations
Aspect: biological process
Evidence codes: IEA electronic annotation; ISO sequence orthology; ISS sequence or structural similarity

Genes annotated directly (4):
- Spart (spartin): involved in, IEA; ISO
- Aup1 (AUP1, lipid droplet regulating VLDL assembly factor): involved in, ISO
- Rab7a (RAB7A, member RAS oncogene family): involved in, ISS; ISO
- Pdzd8 (PDZ domain containing 8): involved in, IEA; ISO

GO term: lipophagy
The selective degradation of lipid droplets by macroautophagy.
Identifier: GO:0061724
Parent terms: is a macroautophagy
